# vasculature development

Organism: Homo sapiens
Source: Harmonizome dataset GO Biological Process Annotations 2023
Set type: biological process
Association: gene-biological process associations from curated gene annotations
Measurement: association by literature curation

The process whose specific outcome is the progression of the vasculature over time, from its formation to the mature structure. The vasculature is an interconnected tubular multi-tissue structure that contains fluid that is actively transported around the organism. (Gene Ontology, GO_0001944)

Genes (17):
APLNR, CDH5, ERRFI1, PIK3CA, STRA6, PDGFRB, BMPR2, FOXF1, TCF21, SOX18, ACVR2B, STK11, NOTCH4, ACVRL1, FLT4, FBXW7, PDGFRA

Link: http://amigo.geneontology.org/amigo/term/GO_0001944
